# autosomal dominant nonsyndromic deafness 27

Organism: Rattus norvegicus
Source: Alliance of Genome Resources disease annotations
Evidence codes: IEA electronic annotation

An autosomal dominant nonsyndromic deafness that has material basis in variation in the chromosome region 4q12-q13.1.

Associated genes (1):
- Rest (RE1-silencing transcription factor): implicated via orthology, IEA based on REST (Hsa)

Identifier: DOID:0110556
Synonyms: autosomal dominant deafness 27; autosomal dominant nonsyndromic hearing loss 27; DFNA27
Parent terms: is a autosomal dominant nonsyndromic deafness
